T cell activation involved in immune response
Rattus norvegicus, Gene Ontology annotations

The change in morphology and behavior of a mature or immature T cell resulting from exposure to a mitogen, cytokine, chemokine, cellular ligand, or an antigen for which it is specific, leading to the initiation or perpetuation of an immune response.

Identifier: GO:0002286
Parent terms: is a lymphocyte activation involved in immune response; is a T cell activation
Child terms with annotated genes: alpha-beta T cell activation involved in immune response (35); T cell activation via T cell receptor contact with antigen bound to MHC molecule on antigen presenting cell (8); T cell differentiation involved in immune response (38); T cell proliferation involved in immune response (6); cytotoxic T cell degranulation (5)
Aspect: biological process
Evidence codes: IBA biological aspect of ancestor; IEA electronic annotation; ISO sequence orthology; ISS sequence or structural similarity

Genes annotated directly (7):
- Eif2ak4 (eukaryotic translation initiation factor 2 alpha kinase 4): involved in, ISO
- F2rl1 (F2R like trypsin receptor 1): involved in, ISS; IEA; ISO
- Ifna1 (interferon, alpha 1): acts upstream of or within, ISO | involved in, IBA
- Lcp1 (lymphocyte cytosolic protein 1): involved in, IEA; ISO
- Mdk (midkine): involved in, ISS; IEA; ISO
- Psen1 (presenilin 1): acts upstream of or within, ISO
- Psen2 (presenilin 2): acts upstream of or within, ISO

Genes annotated directly: involved in, IBA (9):
LOC120103158 Ifne Ifnb1 Ifna4l1 Ifna4 Cd74 Ifna5 LOC120103159 Ifnk

Further genes annotated to more specific terms (58):
Apbb1ip, Batf, Bcl3, Cd86, Cdr2, Clec4d, Clec4e, Cracr2a, Entpd7, Eomes, Fcer1g, Fgl2, Gata3, Hmgb1, Icam1, Ifng, Il10, Il18r1, Il4, Il6, Il6r, Irf4, Itgal, Kmt2a, Lef1,
Ly9, Men1, Mtor, Myb, Nfkbiz, Otud5, Plxna1, Rab27a, Relb, Rora, Rorc, Rps6, Sema4a, Sema6d, Slamf6, Slc11a1, Slfn2, Snap23, Spn, Stat1, Stat3, Stat4, Stat6, Stx11, Stxbp2,
Tbx21, Tmem98, Tnfsf18, Tp53, Trem2, Tsc1, Tyrobp, Vamp8
